Pulmonary valve atresia
Homo sapiens, Human Phenotype Ontology gene annotations

A congenital disorder of the pulmonary valve in which the orifice of the valve fails to develop.

Identifier: HP:0010882
Parent terms: is a Abnormal pulmonary valve morphology

Genes with this phenotype in their diseases (5):
- CIROZ (ciliated left-right organizer protein containing ZP-N domains): visceral heterotaxy 14 (OMIM:621080, 2/17)
- FOXF1 (forkhead box F1): alveolar capillary dysplasia with misalignment of pulmonary veins (OMIM:265380, 1/37); Congenital alveolar capillary dysplasia (ORPHA:210122, occasional)
- PIGL (phosphatidylinositol glycan anchor biosynthesis class L): CHIME syndrome (ORPHA:3474, frequent)
- POLA1 (DNA polymerase alpha 1, catalytic subunit): X-linked intellectual disability, van Esch type (OMIM:301030, 1/9)
- SMAD2 (SMAD family member 2): congenital heart defects, multiple types, 8, with or without heterotaxy (OMIM:619657, 1/5)
